Organism: Homo sapiens
Source: Harmonizome dataset TargetScan Predicted Nonconserved microRNA Targets
Set type: microRNA
Association: target gene-microRNA associations predicted using nonconserved miRNA seed sequences
Measurement: association by computational motif search

Genes (405):
ARMCX3, TP53TG3, TAF1D, BOD1, NRF1, DUSP18, TP53TG3C, ZNF676, IL22RA1, TRMT10A, SCARB2, SPAG11B, TP53TG3B, TLK1, SLC22A2, ARHGEF3, GALM, ADGRG7, UBR1, OLAH, SHOC2, MEF2A, CD53, GNA15, ZNF813,
SPTBN4, ARPP19, SERINC3, M1AP, PSKH1, CLXN, TLX2, GRB10, SLC9A2, DEFB107A, DEFB107B, NR2C1, CFAP61, RMDN1, GOLGA2, DDX6, EQTN, PPP1R13B, CEP63, TTF1, ADO, TRPM3, STARD3NL, TAF5, KIAA0513,
EPHA3, ASRGL1, ACVR1C, RNF20, AKAP8, ARMH3, F2RL1, FUT1, SIK1, SPATA2, H3-5, CPAP, FANCL, NKPD1, ZNF654, RAD51B, GUCY1B1, LYPD6B, KMO, CHFR, SEC23IP, ZC2HC1C, ANOS1, MAPK14, ARPC5L,
C15orf40, STRA6, CHST10, CCP110, TF, CYYR1, SEMA4D, MEPE, XKR4, ARLN, CDC7, PABPN1L, EIF2A, NPEPPS, SLC39A8, LMNTD1, XPNPEP3, TRIM31, DCAF4L2, TAFA4, C6orf47, PPCDC, GPX5, ACTR3C, OBI1,
SMLR1, RLIG1, COMMD2, EOLA1, YOD1, TAFA2, AMIGO2, RC3H1, MPPED2, ARHGEF38, BTNL3, NASP, SELE, GIMAP8, BTNL8, NMUR1, RPRML, UCP3, CTSZ, ABHD3, MRFAP1L1, LYRM2, JCAD, PLAUR, CFI,
ABHD12, FHDC1, GALNT11, TPM3, CEP97, PSME4, CLU, ZNF407, NPR1, MYNN, CCR2, POLR3K, DKC1, MUC15, SPINT1, SLC4A1, QTRT2, MAGIX, FAM111B, DPY19L3, LMTK2, ACBD5, TREML2, CYP19A1, RALGPS1,
FRMD1, CHM, GLYATL3, TNFRSF25, HPSE, ZNF268, ARRDC4, GALNT10, NTN4, CCNF, NIP7, TBC1D22A, LYSMD3, NLRP1, DOCK5, PRKD3, KRTAP6-3, HHLA1, PANX2, FRAT2, RBMS3, SLC35B2, SLC43A3, RNASE1, RPS19BP1,
TMTC4, EPS8, GRM5, SLC22A4, PTCD3, CLCN5, SLC16A12, SMCR8, ABHD4, SLC35E2B, HSPA1A, RND3, RBM34, PNPLA8, SHISA9, RFX5, DRC8, HSBP1, TMEM41A, ZNF174, SFT2D1, PLEKHA6, ZNF22-AS1, FAM234B, SHTN1,
FUOM, SIK2, POU5F1B, MAFK, STK26, CCT6A, RPL36AL, SLC18A3, VAMP3, MTERF1, KDSR, PIM2, PLD1, SFRP5, RAD54B, HES2, TRRAP, SCARB1, ELAVL3, ARHGAP24, ARHGAP26, GTF2A2, CYB561A3, ATP6V0E2, SHC3,
TECRL, ADGRF3, POU5F1, ZNF160, ZNF621, A1CF, RGL1, COMMD9, GIPR, HRH4, FAM174C, CEP83, RNF103, SELENON, PPM1H, CCT8, POLR2E, RALGPS2, LGSN, ACTRT3, CNOT10, PPARA, FADS6, MRPS14, CFAP410,
SPTBN5, CNPY1, CDC14A, ZKSCAN8, SPPL3, NFATC4, TIPE2, VHL, FUT4, EFR3A, TIMP3, RUFY3, MGA, PDE8B, MS4A12, RAB22A, ZNF674, POTEE, RUSC2, AKT3, RANBP17, RABEP1, TFPI, CEP95, CCDC3,
NPAS3, MYLK3, HNF4A, CZIB, TNFRSF21, TMEM135, SPICE1, POLR1H, LY6K, MAP6, LIFR, GNG10, ZC3H12B, ZNF697, DNAJC25-GNG10, JADE1, ADAM17, CLEC16A, SAMD5, BMP8B, ZNF106, C15orf61, GSR, DDRGK1, STAMBP,
ZNF517, KRABD5, TMEM207, EFCAB13, TBCCD1, EVA1B, SEC61A2, LIX1, ZNF547, TLL2, VPS4A, B4GALT3, ORAI2, HDAC8, ROBO1, HJV, ATMIN, CD1A, N4BP2, TSHZ1, NEURL1B, TST, PCDH7, CACNA1E, SLC3A2,
NWD2, BTNL9, PDZRN3, POP5, POTEF, ESRRB, TRIM58, RAB17, SORCS3, PRMT2, PRR9, TNK2, GLYAT, CORO2B, EYS, SPATA20, PLS3, TACC1, TRAPPC14, NBR1, CYP4F11, PHACTR2, AMMECR1, KPNA5, TENT4A,
TRPM8, GRSF1, TENT4B, PARP14, MYCBP2, SH3D19, SUMF2, ENTPD1, B4GALNT2, P2RY10, PAIP2B, INO80, STX17, ALG10B, TMEM245, TMEM132D, ATG9A, NR2E3, KCNJ14, ISOC1, NAP1L2, FRAT1, ABCA12, UAP1L1, ARV1,
GUCA1B, AGMO, C1orf52, PGPEP1, NRSN2, B3GALT1, FMO2, PRR14L, TOR1A, CEND1, CIMAP3, AMFR, MBNL2, ANKRD16, CBX1, SLC15A1, CASP6, TMSB4XP8, SCRN1, TMSB4X, PSEN1, TRMT1L, STK35, PRELID2, UCHL1,
PHKB, SEPTIN8, NAA11, AVPI1, NXN

Set: hsa-miR-412
microRNA 412. microRNAs (miRNAs) are short (20-24 nt) non-coding RNAs that are involved in post-transcriptional regulation of gene expression in multicellular organisms by affecting both the stability and translation of mRNAs. miRNAs are transcribed by RNA polymerase II as part of capped and polyadenylated primary transcripts (pri-miRNAs) that can be either protein-coding or non-coding. The primary transcript is cleaved by the Drosha ribonuclease III enzyme to produce an approximately 70-nt stem-loop precursor miRNA (pre-miRNA), which is further cleaved by the cytoplasmic Dicer ribonuclease to generate the mature miRNA and antisense miRNA star (miRNA*) products. The mature miRNA is incorporated into a RNA-induced silencing complex (RISC), which recognizes target mRNAs through imperfect base pairing with the miRNA and most commonly results in translational inhibition or destabilization of the target mRNA. The RefSeq represents the predicted microRNA stem-loop. [provided by RefSeq, Sep 2009] (NCBI Entrez Gene Database, 574433)
Link: http://www.targetscan.org/cgi-bin/targetscan/vert_70/targetscan.cgi?mirg=hsa-miR-412
